NONHSAG009101
Homo sapiens, miEAA, NPInter mature

microRNAs (24):
hsa-miR-125a-3p, hsa-miR-125b-5p, hsa-miR-1306-3p, hsa-miR-204-3p, hsa-miR-205-5p, hsa-miR-214-5p, hsa-miR-22-3p, hsa-miR-28-3p, hsa-miR-3139, hsa-miR-3184-3p, hsa-miR-324-3p, hsa-miR-331-3p, hsa-miR-340-5p, hsa-miR-346, hsa-miR-382-5p, hsa-miR-4319, hsa-miR-488-3p, hsa-miR-499a-3p, hsa-miR-532-3p, hsa-miR-6835-3p, hsa-miR-6866-3p, hsa-miR-708-3p, hsa-miR-874-3p, hsa-miR-96-5p
